Organism: Homo sapiens
Source: Enrichr library DisGeNET
Set type: genes associated with a disease
Resource: https://www.disgenet.org

Genes (120):
ACOX1, ADAMTS2, AXIN2, BAZ1B, BBS1, BBS4, CALML3, CDH1, CEP152, CLDN1, CLIP2, COL17A1, COL1A2, COTL1, CPLX1, CSRP3, CTBP1, CTC1, CTSK, DKC1, DSP, DYNC2LI1, EDA, EDAR, EDARADD,
EGF, EGFR, ELN, EVC, EVC2, FAM20A, FGD1, FGF10, FGF3, FGFR1, FGFR2, FGFR3, FGFRL1, FLNB, FOXC1, GDF5, GLI1, GLI3, GRHL2, GTF2I, GTF2IRD1, HSPA9, IFT122, IFT43, IFT52,
IKBKG, IRF6, IRX5, ITGB4, KDF1, KDM6A, KIF1C, KMT2D, LAMA3, LAMB3, LAMC2, LETM1, LIMK1, LMNA, LRP6, LTBP3, MBTPS2, MKKS, MLXIPL, MSX1, MSX2, NECTIN1, NELFA, NFKBIA, NHP2,
NOP10, NSD2, OFD1, PARN, PAX9, PIGL, PIK3R1, PITX2, POLR1C, POLR3A, POLR3B, PORCN, PRKAR1A, PTH1R, RAP1A, RAP1B, RBM28, RFC2, RMRP, RPS6KA3, RTEL1, SATB2, SDCCAG8, SLC13A5, SLC39A13,
SUMO1, TBL2, TBX22, TBX3, TERC, TERT, TGFA, TINF2, TP63, TRAF6, TRIM37, TRIO, TRPV3, USB1, WDR19, WDR35, WNT10A, WNT10B, WRAP53, ZMPSTE24

Gene set: Hypodontia
